# PMC4168797 F7

Organism: Homo sapiens
Source: Enrichr library PFOCR Pathways 2023
Set type: genes read from a pathway figure of a published paper
Resource: https://pfocr.wikipathways.org/

Genes (12):
G6PD G6PDX GAPDH GAPDH-PS15 GLS GOT1 GPI OGDH PGD PGK1 PIGQ TKT

Study: PMC4168797
